microRNA set: detoxification of cadmium ion (GO:0071585)
Species: Mus musculus
Database: miEAA, GO Annotations indirect mature

microRNAs (3):
mmu-miR-26a-5p, mmu-miR-34b-5p, mmu-miR-425-5p
